# abnormal pancreatic islet morphology

Organism: Rattus norvegicus
Source: Rat Genome Database, Mammalian Phenotype annotations

any structural anomaly of the clusters of hormone-producing cells that are scattered throughout the pancreas

Genes whose perturbation gives this phenotype (1):
- Pax6 (paired box 6): PMID:17178107

Further genes annotated to more specific terms (2):
- Tbc1d1 (TBC1 domain family member 1)
- Wfs1 (wolframin ER transmembrane glycoprotein)

Identifier: MP:0005215
Synonyms: abnormal islands of Langerhans morphology; abnormal islet of Langerhans; abnormal islet of Langerhans morphology; islet cell abnormalities
Parent terms: is a abnormal endocrine pancreas morphology
Child terms with annotated genes: abnormal pancreatic beta cell morphology (2); abnormal pancreatic islet number (1); abnormal pancreatic islet size (1)
